GNAO1 (Homo sapiens): relations recorded in MSigDB transcription factor motif sets

GNAO1 has its expression controlled by AHR; CEBPA; CUX1; EBF2; FOXA1; FOXC1; FOXD3; FOXF2; FOXI1; FOXJ2; FOXO1; FOXO4; GCM1; HOXA9; IRF1; ITGAL; LHX3; MAZ; MECOM; MEF2A; MEIS1; NF1; NKX2-1; NR6A1; ONECUT1.
GNAO1 has its expression controlled by PAX4; PBX1; POU1F1; POU2F1; POU3F2; REL; RELA; RREB1; SOX9; SREBF1; SRY; TCF3; VSX1; YY1; ZIC1; ZIC2; ZIC3.